LB2241-RCC
Homo sapiens, Harmonizome dataset COSMIC Cell Line Gene Mutation Profiles

Set type: cell line
Association: gene-cell line associations by mutation of gene in cell line
Measurement: gene mutation by data aggregation

Genes (73):
- AKAP8L (A-kinase anchoring protein 8 like)
- ELAC2 (elaC ribonuclease Z 2)
- CCDC122 (coiled-coil domain containing 122)
- RPIA (ribose 5-phosphate isomerase A)
- PPARGC1A (PPARG coactivator 1 alpha)
- ETS1 (ETS proto-oncogene 1, transcription factor)
- MUC6 (mucin 6, oligomeric mucus/gel-forming (gene/pseudogene))
- ZNF7 (zinc finger protein 7)
- MUC12 (mucin 12, cell surface associated)
- OTOG (otogelin)
- TTN (titin)
- RACGAP1 (Rac GTPase activating protein 1)
- HPGD (15-hydroxyprostaglandin dehydrogenase)
- CEP350 (centrosomal protein 350)
- EXTL3 (exostosin like glycosyltransferase 3)
- HFM1 (helicase for meiosis 1)
- HLA-A (major histocompatibility complex, class I, A)
- TRPC6 (transient receptor potential cation channel subfamily C member 6)
- ATP2A2 (ATPase sarcoplasmic/endoplasmic reticulum Ca2+ transporting 2)
- VPS33A (VPS33A core subunit of CORVET and HOPS complexes)
- LOXL4 (lysyl oxidase like 4)
- PZP (PZP alpha-2-macroglobulin like)
- ORAI3 (ORAI calcium release-activated calcium modulator 3)
- KDM6A (lysine demethylase 6A)
- HLA-DRB1 (major histocompatibility complex, class II, DR beta 1)
- MSH3 (mutS homolog 3)
- TNFSF4 (TNF superfamily member 4)
- AADAT (aminoadipate aminotransferase)
- FZD1 (frizzled class receptor 1)
- NFIL3 (nuclear factor, interleukin 3 regulated)
- LTF (lactotransferrin)
- SH3RF2 (SH3 domain containing ring finger 2)
- PCDHGB7 (protocadherin gamma subfamily B, 7)
- ADGRG6 (adhesion G protein-coupled receptor G6)
- AFDN (afadin, adherens junction formation factor)
- VAPB (VAMP associated protein B and C)
- POLL (DNA polymerase lambda)
- PCSK6 (proprotein convertase subtilisin/kexin type 6)
- MFAP3 (microfibril associated protein 3)
- XPO1 (exportin 1)
- SPAM1 (sperm adhesion molecule 1)
- NR2F2 (nuclear receptor subfamily 2 group F member 2)
- FBXW10 (F-box and WD repeat domain containing 10)
- PMS2P1 (PMS1 homolog 2, mismatch repair system component pseudogene 1)
- GABRR2 (gamma-aminobutyric acid type A receptor subunit rho2)
- NF2 (NF2, moesin-ezrin-radixin like (MERLIN) tumor suppressor)
- MUC16 (mucin 16, cell surface associated)
- ZNF705G (zinc finger protein 705G)
- MOV10L1 (Mov10 like RNA helicase 1)
- CRYM (crystallin mu)
- FSIP2 (fibrous sheath interacting protein 2)
- GPBP1 (GC-rich promoter binding protein 1)
- SBNO1 (strawberry notch homolog 1)
- ITSN2 (intersectin 2)
- PLCB1 (phospholipase C beta 1)
- HARS2 (histidyl-tRNA synthetase 2, mitochondrial)
- PGBD4 (piggyBac transposable element derived 4)
- IL1RAP (interleukin 1 receptor accessory protein)
- MORN4 (MORN repeat containing 4)
- RAG1 (recombination activating 1)
- USP54 (ubiquitin specific peptidase 54)
- ZNF112 (zinc finger protein 112)
- ERI2 (ERI1 exoribonuclease family member 2)
- THOC2 (THO complex subunit 2)
- HMGCS1 (3-hydroxy-3-methylglutaryl-CoA synthase 1)
- HEATR3 (HEAT repeat containing 3)
- TICAM1 (TIR domain containing adaptor molecule 1)
- CHST5 (carbohydrate sulfotransferase 5)
- ANKDD1A (ankyrin repeat and death domain containing 1A)
- BEND2 (BEN domain containing 2)
- SCN1A (sodium voltage-gated channel alpha subunit 1)
- GOLGA4 (golgin A4)
- HS3ST5 (heparan sulfate-glucosamine 3-sulfotransferase 5)
